positive regulation of cholesterol storage
Homo sapiens, miEAA, miRPathDB GO Biological process mature

microRNAs (1):
hsa-miR-155-5p
